Organism: Sus scrofa
Source: Gene Ontology annotations
Aspect: biological process
Evidence codes: IEA electronic annotation

Genes annotated directly (2):
- HEY2 (hes related family bHLH transcription factor with YRPW motif 2): involved in, IEA
- ADAMTS19 (ADAM metallopeptidase with thrombospondin type 1 motif 19): involved in, IEA

Further genes annotated to more specific terms (1):
ZFPM1

GO term: tricuspid valve morphogenesis
The process in which the structure of the tricuspid valve is generated and organized.
Identifier: GO:0003186
Parent terms: is a atrioventricular valve morphogenesis; part of tricuspid valve development
Child terms with annotated genes: tricuspid valve formation (1)
